GTF2B (part 2 of 3)
Homo sapiens, Harmonizome dataset ENCODE Transcription Factor Targets

general transcription factor IIB. This gene encodes the general transcription factor IIB, one of the ubiquitous factors required for transcription initiation by RNA polymerase II. The protein localizes to the nucleus where it forms a complex (the DAB complex) with transcription factors IID and IIA. Transcription factor IIB serves as a bridge between IID, the factor which initially recognizes the promoter sequence, and RNA polymerase II. [provided by RefSeq, Jul 2008] (NCBI Entrez Gene Database, 2959)

Link: http://www.ncbi.nlm.nih.gov/gene/2959
Set type: transcription factor
Association: target gene-transcription factor associations by binding of transcription factor near transcription start site of gene
Measurement: transcription factor DNA-binding by ChIP-seq

Genes, continued:
PHPT1, LRFN4, TMBIM6, CREBZF, NOC3L, NUP210, FGFR1OP2, HES6, COX7A2, TMEM69, PPP1R15A, SDHAF1, SESN1, FUBP3, MRPL33, RUNX2, ISOC2, HAUS1, UMPS, MIR1260B, GNL3, NFYA, MRPL13, TPD52L1, NDE1,
CDC14A, DUSP22, NRROS, DPP8, CEP85, TESMIN, MIR92B, ZFYVE28, PDZD11, ZNF254, TIMM9, EYA3, TRIM58, DDX56, RASIP1, GTF2H3, BICD1, EXD2, ZNF204P, SMU1, TDRD3, TMLHE, ADAR, ADAM9, CTR9,
SRGAP3, PAPOLA, ATP5F1E, WDR1, PTPN12, KIAA0753, TBCCD1, NCKAP5L, LMAN2L, DENND5A, HARS2, BCAP31, GRHPR, ZSCAN30, TMUB2, SLC9D1, NUMB, TMEM248, RPAIN, CCDC12, PMEL, RIC1, PAIP2, EIF4H, RNFT1,
VCPIP1, DRAM2, BUD13, METTL13, DNAJB12, SNORA44, SIRT5, WDR20, FYCO1, RETREG3, NDST2, EIF6, SERINC5, TUBA1C, LOC100507634, SDF2, PEAK1, GMPR2, FOXL2NB, RPL17, TAF12, TYW1, FTX, LIN37, LLPH,
CLPX, WDCP, WRAP53, GTPBP4, CRYBB2P1, ARIH1, NUS1, RGL2, YY1, MIR4781, WT1-AS, RNH1, EIF2B3, STOM, DCTN2, MRPL9, C22orf39, GGH, GOLPH3, UBA6, MIR4792, UPF3B, WHAMM, HEXD, CCNG1,
CCDC134, SZRD1, EIF1B, LSM10, AKAP10, UBASH3A, KCNQ5, RPL23A, ID3, BCL10, C1RL, DERL1, RPSA2, ZNF33A, RSL24D1, PSMB2, PPIB, YWHAZ, HMG20A, MITD1, TSGA10, NACA, RAB18, CD2AP, DDX18,
BET1, TMEM38A, RHOBTB3, RAPGEF6, TEX30, NKIRAS2, MANBAL, WRNIP1, ZIC2, NUP62CL, NEDD4, TRPS1, CCNB2, MACROH2A1, GTPBP10, CRTAP, GPX4, COQ9, U2AF1, CWC22, YBX3, ANLN, SCML2, MIR4741, HOMEZ,
MOB4, ARMC5, R3HCC1L, AQR, MTO1, AIRIM, EPM2A, HCG18, ZNF215, DRG2, DHX36, PLK1, B3GALT6, NECAP2, INTU, USP3, HYCC1, SKA3, LINS1, LRRC8D, ANXA2R, MAT2A, HPS1, UTP14A, SETDB1,
USP6NL, RABL3, IGBP1, COX15, AP2S1, ENDOG, HOXB4, ERICH6, GTF3C4, XPO4, SUMO3, BMP1, PALMD, RPS16, FOXL2, RFC3, BTBD10, POGLUT3, GBE1, NEK9, PLPBP, KATNAL1, RBM5, SNORD59A, FAM162A,
DVL2, NDUFA6, RPL36A-HNRNPH2, MMRN2, DGAT1, EIF2AK4, BRWD1-AS1, MIR22HG, YWHAG, IMP4, TCEA1, CFAP119, VWDE, RPS27A, H1-4, HSP90AA1, AKIRIN1, PDCD4, NPM1, C1orf74, MDH1B, CPEB2, INTS14, FGFR3, USP14,
TROAP, ATF4, INTS4, CEP85L, IQCH, RPLP0, MTG2, RFPL4B, RITA1, MAF1, ATE1, RPUSD2, PIGN, MTFR1, UIMC1, GNG5, PIGU, HDAC6, CLPB, KEL, RAB2A, PHF5A, NSRP1, OSR2, RTF1,
CHCHD10, SH3BGR, PIM2, DSCR4, NDUFA2, CAPZA2, ABCF2, HELLS, HNRNPH1, SNRPE, HCG11, CRYZ, ZC3H18, PARP2, MARCHF5, TCAIM, RNF4, OCRL, STARD7, INO80B, ASPSCR1, EXOSC3, IREB2, PNP, INTS1,
ZNF816, ATXN7L1, NDUFS4, CCNE2, DPY19L1, MAIP1, SNRNP70, MIR3153, LONP2, MRPL34, TMEM168, NSDHL, GLMN, RNU12, ACAD11, JAGN1, COX6A1, HPS6, TEFM, ASF1A, LRRC28, HSP90B1, AK2, HP1BP3, MLST8,
INAFM1, IER2, CLDN7, TOP6BL, ZNF281, STAT6, IL6ST, SCAND2P, PTPN4, E2F8, CKLF-CMTM1, STPG1, E4F1, FKBP2, EFCAB11, CCDC77, NUCKS1, EEIG2, RBM26-AS1, COPS7B, P2RY1, IFT172, FUNDC1, ANAPC11, NDUFB5,
KIF2C, PLXNB3, IGDCC4, ALDH9A1, NHLRC3, SLC25A35, RWDD2B, NIPSNAP3B, ZRANB2, SDCCAG8, TP53TG1, BCAT2, RRM2, SLC4A2, FOSB, PDLIM5, SRPK1, MTFP1, AMD1, NPTN, MIR18A, TRMU, HERC1, SNRPA1, CLASP2,
CLUHP3, UBR3, MARF1, COPS6, SNORA9, UTS2B, HIP1, GGNBP2, TMED1, NSD3, DLEU1, ATP6V1G2, COX7A2L, CLCN6, CEP68, SEC61G, GALNT5, RASSF3, FH, VPS33B, RC3H2, BOLA3-DT, NACC1, BLM, RSBN1L,
STXBP5, ERMP1, SNX13, ARHGDIA, TXNDC12, ZNF230, ZSCAN9, YEATS4, TNFRSF10B, GSPT1, RNASEK-C17orf49, S100A1, RBM14-RBM4, UBA52, PSMB5, MRPL27, NEU1, IL10RA, SNX1, IVNS1ABP, PGD, THRAP3, SNORD1C, S100A13, JARID2,
MIR3199-2, TMTC3, SNHG11, RPL37A, SNORD49A, CNBP, RPS2, SGO1, YIPF4, TRAF3IP2, PRH1-PRR4, MYO18A, SNORD50B, LOC100506207, MED19, FADS1, SLC25A6, OR51B5, GALC, ARF4, C15orf61, THADA, MIR4426, SETDB2, NSUN2,
FPGT-TNNI3K, MAP4K1, ORC2, SPRY4, LOC286059, INTS6, RPL27A, ARAF, TUBGCP5, UCA1, C5orf22, HARBI1, THAP9, NR2C1, TARS1, ILRUN, HEXB, DDB1, LOC100499484, ADGRF3, ZBTB11, MIR658, PRPF4, AK3, EREG,
BLVRA, DMAC1, PCCB, PSMB4, TMEM33, GUSB, TXNDC9, HBE1, CCT3, HSD11B1L, GK5, MIR146B, ENTR1, DNAJB11, PA2G4, POLDIP2, SDF2L1, TRPM4, ZNF184, TP53BP1, RFX1, SNX3, DIS3L2, SAP30BP, POLR1C,
EEF1E1, MGAT4B, RNF24, TRPV2, RNF114, HMGA1, USP46, ZNF789, RFC4, CDCA7, ZNF740, ZNF614, ACOT9, MAP2K7, MCL1, IRF1, DPH6, INTS8, WNK1, PPP4R2, FANCD2, DBI, GUCD1, NPAT, LOC728730,
FCGR2A, RBPJ, TXN, USP47, RPL13A, SNAP23, PCED1B, MYBBP1A, TMEM260, SELENOT, FNDC3B, RHBDD3, NAF1, DAP, MAPKAPK5, ABCB8, PRPF38B, MAP3K3, CCNC, LOC100507501, PAICS, CHD3, MBOAT2, ZNF81, TMEM97,
LINC00235, PRKCQ, PKMYT1, SKAP2, TFAP4, GEMIN2, RBBP7, PRKAR2B, ZFAND3, ZSWIM7, FASTKD2, ZNF296, ATP6V1H, ATXN1L, ACSM3, OPLAH, DIMT1, M6PR, TEX10, NASP, TIMM44, TMEM52, COPS4, LRRC41, PLTP,
SLC7A11, PDE3B, SKIDA1, BTK, SCD, CNOT6L, SEC11A, TRUB2, EXO1, NCBP1, MIR1282, MIR760, GHITM, EIF2B4, ACTG1, SMIM12, SUCLG2, RGL1, SNX15, ELMOD2, RABGGTB, USP25, TSNAX, ABHD11, OSBPL8,
ARPC5L, SNORA64, TUBB6, TUT7, THAP11, GTPBP1, EIF4G3, RAMAC, ATXN7L3, PPP2R5E, JRK, BABAM1, CRCP, OGFOD2, SNHG12, ASPM, WDR81, VTRNA1-3, ATL3, UBAP2L, HSCB, FAM20B, SNRPC, ZNF843, POLR3C,
SRSF5, TMEM263, SP2, FLJ42351, ARHGEF2, FLJ21408, ALAS1, CTBS, ORAI3, ATXN7L2, TPT1, DPAGT1, ZNF674, HJURP, NAGA, WDR5, MIR574, RPP38-DT, C2orf69, DUSP10, KNL1, POLR1A, PRMT7, NDUFA10, PLAGL1,
TOR1B, OTUD4, LEMD2, NME6, KLHDC4, ME1, LOC344967, PUF60, RIC8B, ARGLU1, PDIK1L, RNF121, ZNF283, TAF7, VMAC, EGFL7, PLOD1, RPL32, LOC728752, ACBD3, TYK2, ZNF681, VIPAS39, ZNF100, EBPL,
AAK1, C2CD5, ARRDC2, TNPO2, PNKP, SEC22B, ECE2, NDUFB2, SCAF1, PCF11, BAG4, PGRMC1, SRCAP, QNG1, SPRED1, SELENOP, RPL35A, PSIP1, GPATCH4, GTF2B, LENG9, SLC35D1, TMEM216, H2AZ2, SRSF2,
RAD23A, ACOT13, SCARB1, TMEM41A, SLC35A5, PRR14L, PAF1, SEPTIN1, SSU72, KIF15, MRPL19, ZNF83, ATP6V0D1, MTREX, AOPEP, JAK1, HECTD2, ISY1, PPIL2, RANBP2, STARD3NL, VPS26B, ZNF726, NEK1, PPAN-P2RY11,
ZFP64, ETFB, SEMA7A, RFX5, MNT, FRAT1, FDXR, KDM8, MARS1, SLC71A1, FAM24B-CUZD1, MAN1B1, EGLN3, PAIP1, ZNF271P, C12orf60, UBB, CLCN7, STAG3L4, SARAF, OXSM, RING1, RNF113A, NOP16, CSRNP2,
CDC7, PDF, TFCP2, BTF3L4, TOR1AIP2, RASSF1, TEX14, HNRNPH2, SPNS1, SNRNP48, SLC9B2, RNF181, SGMS1, SLC33A1, LOC642236, PNRC2, ZFP36L2, ABCD2, INTS15, MRGBP, ELOVL6, OMA1, IPMK, SLC25A53, TCEANC,
FAM161B, PAAF1, ZNF22-AS1, USP24, ATP6V0E1, PRELID3B, C19orf53, THAP7, SLC25A46, RNPC3, HNRNPC, PSMA2, ATOX1, SSR2, DAB2, ZHX1, STEEP1, LMNB1, ADAT3, MTRF1L, TIMM21, DNAI7, PBDC1, MIR10A, STK4,
VAPB, LRP8, PRDX2, BFAR, PHRF1, COLGALT1, IARS1, C22orf23, MED23, TMEM39A, MTRES1, COCH, ING1, CYRIB, SLC39A13, PCBP1, CHURC1, MRPL18, STK38L, TMEM144, METTL6, DBF4B, ZFP1, HNRNPD, PLEKHN1,
POFUT4, KATNB1, LRWD1, USP22, MRPL24, THAP6, ALDOC, EIF4B, TADA3, FAF1, BPGM, IQCC, NSMAF, SUV39H1, RNF41, RBP5, AVL9, ELOF1, DCAF12, SLC26A1, MINDY2, ZNF428, RNU6ATAC, MTTP, SCYL3,
PLA2G6, SERINC3, PPP1CB, E2F3, CPNE1, PCBP1-AS1, RUFY2, HUS1, ETAA1, SOCS3, CANX, MAPK3, PSEN2, PPP5C, CDK13, PRDM10-DT, CDAN1, LTA4H, CENPE, SDC3, UBE2T, TCTA, RAI14, AP2B1, XAB2,
DHFR, RPS4X, EIF2S1, MRPS22, SNORD74, FARSA, IPO11, ZNF30, INKA1, TSC1, CXorf58, TXNDC15, NEMP1, ICE1, PIF1, RTN3, MRPS2, DCUN1D5, VPS37C, ATP5PO, NTMT1, PKM, BUD31, UNC45A, MIR19A,
TELO2, FSCN1, EXOSC8, PHKB, PMPCB, PSMB7, STK11IP, SNORD36B, CSDE1, VPS37B, TP53I13, HBZ, ERP44, GADD45GIP1, OGFOD1, CHCHD5, SMC2, FBXO30, SCN9A, RNF32-DT, ANKS1A, NFATC3, TBK1, TENT4B, MCRIP2,
QTMAN, TERC, YIPF3, PANK2, XRCC6, SMIM29, EARS2, RNF7, TMEM128, ELMOD3, DTD2, DSE, AURKB, C8orf44, LYN, SMG9, H3P6, GART, NDUFA5, POLR2K, SMTN, NSFL1C, PDLIM7, KRTCAP2, NSMCE1,
APOBEC3C, MORN4, SMC1A, RRP1B, CDKN3, H2AZ1, TIMM8B, GGCT, RPGRIP1L, OTUB1, FBXL9P, GRK6, MRPL53, UBE3B, GTF3C5, SNORD104, KIAA1958, PSMC5, MICOS13, SNRPB, C19orf25, SGSM2, TARS2, TPK1, ZNF384,
RNF2, H3C1, MIR3199-1, IKBKB, POLR2L, ATP5F1A, GORASP1, ELOC, SNX5, GMCL1, LOC100288846, ATP5MC1, ETV6, TIMMDC1, SVIP, RPS6KA3, DNAJC27, RAB5IF, CREBL2, CMTR1, TJAP1, LRRC61, COMMD4, BUD23, MAN2A2,
SNORD15A, PCTP, HOXC5, KANSL3, CACUL1, CNOT11, MFSD11, PAN3-AS1, ZNF697, RCE1, FAABTP, RRAS, ATAD5, HEATR5A, DCLRE1C, KLF4, RUSF1, ZNF12, ZNF700, POLR2M, TAOK2, NDC1, RPL22, CYTH2, PDXK,
ZCCHC24, LUZP1, MDH2, COPA, PPFIA3, NUDT3, SYVN1, ERAS, EIF2AK1, EIF3L, PSMD3, ELOVL5, POR, HNRNPA2B1, ETV2, GINS4, CAD, MAGI3, TGFBR1, BRIP1, ADSL, PPP6R1, PPIH, DNAAF10, TNFAIP8,
ATIC, BTBD8, ADIPOR1, NONO, RPP38, PRIM1, SAMHD1, SPCS2, TFAM, NUDT4B, MRPL39, ZNF263, DOCK8, FGF13, DPM2, CD81, CENPC, CARD6, ZNF770, STK36, STOML2, LRRC47, TBCC, SERPINB9, APBB3,
BRCA1, PCNA-AS1, HBP1, ELOVL1, KIF20A, MAPK1IP1L, NIPAL3, NDUFC2, PTPN7, HS1BP3, EID1, DNAH3, ATP23, CHMP3, NDUFAF4, CCT2, SUGT1, VDAC3, MYEOV, AGPAT3, MCM5, MTERF1, SCAF11, ZNF75A, MIR3913-2,
RALB, NUP107, CLK2, RBL1, PPP1R12C, ENPP3, LRRC37A3, NECTIN2, CYB5D2, PLXNB1, BBIP1, SOCS4, ABHD12, NDUFB3, CHAC1, FHIP2B, CALU, RIDA, SPMIP8, PDLIM1, WDR48, AVEN, RSBN1, ANTKMT, NUP42,
PAK2, CALM1, NFE2, SCAMP4, MIR4757, H2BC8, RGS5, HMGXB3, ACTR2, RREB1, C19orf73, CDK6, GTF3A, METTL3, TEP1, BORCS5, RBBP8, DAZAP2, HOMER1, LOC100506804, MRTFB, WDR55, MESD, PPRC1, TSG101,
INSIG2, SCAND1, SLC48A1, CCDC43, CENPV, FBXL3, MEPCE, ENGASE, C4orf46, COG5, THEM4, WDR76, ZNF276, ATPSCKMT, POLR2F, TCERG1, GNL2, LMBR1, KIF22, OSBP, BIN3, SNORD58B, ARMCX5, USP15, MRPS31,
MRPS9, CYB561D1, PTPN18, LMBRD2, FUCA2, KLF10, DHX9, MPND, PLA2G12A, AIFM1, IFT74, ATL2, NFYB, FBXO31, SDCBP, ZNF441, KXD1, SNORA6, ANTXR2, ODAD3, LUC7L, SRF, RPL11, MAD1L1, CBX8,
ERBB2, POFUT1, LAPTM4A, ATN1, TRIT1, RXYLT1, DUSP14, MIR4519, RBM15, TUBA1B, ERGIC2, UBALD1, RHOB, SNX17, MRPL48, RAB30, DDX39B, KLF1, ASAH2B, SHOC2, MACROD1, C17orf75, TFB1M, TXNIP, NDUFA11,
AHI1, FPR3, KPNB1, MAMSTR, RPL17-C18orf32, MIR4734, FAT1, TBC1D20, AVPI1, STX18, ZMYND8, GNB2, TTC21B, CSNK1E, BIRC6, ISCA1, CCNT2, C10orf95, ORC5, GET3, FAAP100, L3HYPDH, CLSTN3, DDX6, MALAT1,
TMEM138, DNAJC10, ARMC8, AGRP, AGPAT5, TRAFD1, ASAH1, STAM2, VRK3, ZNF408, CSNK1G3, KLHDC1, FAM199X, AFMID, ARHGAP5, PGAM1, DCAF11, RBIS, SNORA50C, DLG2, DUSP13B, SEC22A, LRRIQ3, KPNA4, GLA,
ZNF146, LOC100289230, EEF1AKMT2, FTSJ1, MTDH, EFNA1, GLO1, SNRNP27, GLRX5, ANKRD12, SSX1, VPS26C, URB1, YDJC, GPCPD1, AFTPH, PRR12, TRIM11, ARL8B, ZFP91, MYH9, ZNF619, PABPC1, APOBEC3B, SUPT16H,
GMIP, TRIM33, HMGN5, ASNS, GM2A, AUH, MIR4442, MAPK1, DCAF16, SPINDOC, CCND2, RNF44, ASXL2, MAZ, ZEB1, MIR4687, ATG12, CARNMT1, SAFB, GNPDA2, LANCL1, ZNF689, SUMO2, ZNF48, TMEM9,
YARS2, EPCIP-AS1, APH1A, IFT70B, GTF2H1, POLR3G, PARP9, GAPDH, TSPYL1, CD53, EIPR1, PLAA, TPR, JRKL, C1orf50, IPO9, SNHG7, GOSR1, EIF4A2, SLC20A2, LOC100131655, BORA, GEMIN7, MTHFD2, BMPR2,
LMO4, FBXW2, C6orf120, MRPL35, SNORD29, ELP4, ZNF33B, PEX7, PPP1R26, CDK7, PRTFDC1, H2BC4, MPI, ZKSCAN5, EXOC3L4, CKAP2, TOMM7, PPP2R1A, KLHL8, SHLD2, AKR1A1, DNAJA1, UBE2Q2, TADA2A, AGPAT4,
H2BC9, ZHX1-C8orf76, NADK2, IDH3A, LOC648691, GOSR2, PIERCE1, KRT19, BEX4, PXMP4, TSPAN3, MYO9B, ULK1, TTC17, AMPD2, BATF3, TRAPPC8, MCM4, MIR130B, AFG3L2, PIP4K2A, LETM2, MIR4727, NRF1, IMP3,
LYRM1, PLEKHM3, TMSB10, FTSJ3, MIIP, BORCS7, TOMM20, SLC25A44, KIAA0586, ISL2, ARHGAP1, ZNF300, SHROOM1, TXLNG, SLC16A13, PRKDC, DRC10, DCTPP1, C18ORF21, ANAPC10, GPR108, MASTL, KAT8, ZNF414, DNM1,
STMN1, HNRNPA1, SAPCD2, CD46, FBXL19, KCTD10, STXBP2, DDX27, SART1, NPL, NOLC1, MIR4449, GALNT4, TENT2, HSPBP1, GCH1, HSPA9, CPSF3, EIF2D, RNASE1, PYCR1, REX1BD, IMPA2, FBXO45, TRNAU1AP,
ICE2, UBR5, MAP3K20, STIP1, MRFAP1, TMED7, LOC100506023, MDM4, ASCC1, FAM120B, KIF14, DRG1, YWHAH, NDFIP2, DHX35, PDCL3, MACO1, PET100, DMXL1, UBE2L3, SLC10A7, CENPN, LNPEP, MAPKAP1, MPC1,
PTP4A1, RBM23, SNORD77, GSTT1, INCENP, LOC100289495, CAPNS1, ST7-AS1, MRPL52, GGCX, AZIN1, TAF4, OSER1, ORC4, PIGS, LOC100505795, HNRNPA1P10, WNT3, SPDYC, NDUFAF2, CAP1, PRMT5, MRPS35, COL9A2, ANKRD34A,
RLF, BLOC1S6, ZNF335, OIP5-AS1, CRELD1, TMEM91, DPM3, CHCHD7, ORC6, MROH8, MICU2, DEPDC1, MPC2, SNHG15, MARCKSL1, LOC643339, MED8, NCOA5, SLC2A1, RALGAPA1, CTDSP2, RSPRY1, ZNF816-ZNF321P, WDR26, ZBTB14,
GALE, PGAP3, HEMK2, ZNF718, TRMT1, MIRLET7BHG, MFSD2B, MIR4453HG, TMPPE, TTC32, DYNC1LI1, SNORD75, FOXN2, TRIR, GMPPA, PEBP1, WDTC1, SLC5A6, MCUR1, TXNRD2, LINC00467, IGF2BP2, PILRB, MRPS7, DNAJC19,
CKB, PANK3, ZSCAN25, TMEM41B, CSRNP1, CCT6A, VPS72, OSGEP, TMEM135, IPO4, C4orf33, FAM133B, CDC37L1, PRORSD1P, FASTKD3, RDH14, CHST2, ING2, KIFBP, METTL18, ECH1, TOGARAM1, GPN1, LOC100288842, CTNNBIP1,
BAGE4, GRSF1, KIAA1191, MED11, TOP3A, SLC9A1, RPL10, IRF2, FANCF, CDC25A, CUTC, CCDC14, YME1L1, SLC35F5, TUFM, POLE4, GTSF1, ADD2, PSME3IP1, TMEM209, RAB11A, ELP3, TUFT1, PNPT1, FTH1,
LOC93622, KRR1, TAF13, AAMDC, MIR4707, IER3, SCFD2, PRDX4, TBC1D22A, PHF2, ANKRD40, PARD6B, GALK2, RICTOR, OTUD6B, MAD2L1, IFT46, SRSF7, HINFP, PPCDC, SGTB, RAB5A, RMDN1, AURKAIP1, NEMP2,
PGBD4, ZNF584, MYO9A, PCBD1, METTL25B, TRIM5, MIR3936HG, EML2, DNAJC28, DTX3L, DEPDC7, TMEM167B, PNN, NSUN4, SPCS3, NDUFB9, ATXN7L3B, PAN2, NUP88, XPA, VPS4B, LOC286190, BAGE5, SLC6A6, GFI1B,
ZCCHC4, YY1AP1, LOC442028, GOT2, SHISA7, NCBP2, ANO10, NT5DC3, SLC1A5, TMEM94, CPED1, GGPS1, CHTOP, POLR3E, MAPK7, TPCN1, EIF3J, OPN3, SYNCRIP, COG4, CCNF, PIR, ABHD13, ZCRB1, REXO4,
SAV1, TSFM, SEPTIN8, MCU, DKKL1, ZNF706, SAMSN1, PIP4K2C, ZFAS1, NUDT9, CTDNEP1, CCNH, NFX1, MAU2, SPAG9, CMC1, PLEKHA8, EBP, POLR3K, ALDH16A1, PAQR4, MIR3648-1, AP4M1, DDX50, DNAJC1,
ARFIP2, LARP4, LRCH3, ZMYM4, RIBC1, HDGF, RBM27, RO60, NAA35, SOS1, PTPDC1, SHPK, DCAF6, VPS29, TNKS, ADAT1, MRPS25, HECTD3, SOX18, PRDX5, EGR1, CLCN2, ZNF430, NEK11, MBTPS1,
MAN2A1, LINC01465, ICAM5, EAF1, UTP3, ARID2, LOC100507557, CCDC152, UFC1, BAG2, PIGY, URGCP-MRPS24, NPHP4, MAP3K14, POU2F1, SLC25A19, TATDN3, PRRG2, MAP2K1, ZNF224, PSMA6, ERI2, SS18, CDADC1, TNPO1,
BCL2L13, GPN2, MIR659, RPS27, COPS5, SS18L2, RPS15A, PPIA, NR4A2, METTL1, AP3S1, MEGF9, CYB5B, UBE2S, C1GALT1C1, MIR4466, TMCO6, BST2, SRP68, UHMK1, DDX31, UBAC2, ALKBH5, SHARPIN, ZNF623,
SLC35B1, FGD6, CFAP36, RNASEL, DYRK3, SMARCA5, NDUFA9, SCNM1, ABCC5, MBNL2, CEP57, ARMCX5-GPRASP2, ITGB1BP1, H1-5, RAB5B, NME1-NME2, SDHB, LOH12CR2, RHBDD1, PPP4R3B, ADAMTS14, BAGE2, DOCK8-AS1, GTPBP8, ZBTB2,
MIR4784, SDHAF4, DCTN4, RBM4B, GTF3C3, SLC12A2, VWA8, PYM1, NAXE, MIR3615, ERAL1, RIF1, MRPL54, UBXN1, TMEM184C, TRMT10A, STRBP, SUPT3H, CCDC80, ATP1B3, TOB2, PUS3, TXNDC11, SPAST, MAN1A2,
RAB7A, DENR, MIR191, OPA1, HBBP1, ACTR3B, STAT5B, MTF2, PHF6, TLR5, KIN, PTRHD1, DENND4A, RBM26, DYNLT2, SLC25A12, C14orf119, ANAPC13, FAU, ADAM10, CRKL, SREK1, SLC38A2, DNAJC30, RALY,
MIR636, DCUN1D2, BRD8, H1-10, SNHG1, PTBP1, ZER1, FNTA, LAMB1, TOP1, ATP6V0E2, PSMD4, DCAF17, DDA1, EPRS1, MATR3, MKNK2, COMTD1, CHD2, NDUFB8, TRIM56, CREB3L1, ARHGAP21, MICU1, NVL,
ZNF823, NMD3, RNMT, SCFD1, CASP3, RBM19, RBM43, DDOST, ANKRD42, MIR611, GBF1, VPS25, QRICH1, KDM3A, DHRSX, LATS1, CNOT8, SNAP29, STX16, CAND2, NT5M, COPZ1, CNOT1, TIGD4, ORMDL2,
TUBB3, SEPTIN11, MED18, USP28, ZBED4, ARL3, CPT2, PFDN1, TEN1-CDK3, MITF, GGACT, PRSS27, FASTKD1, LNP1, MIR181A2HG, TMEM217, SUOX, GMEB2, RAB1A, TOPORS, ASL, TERF1, S100A11, ZNF442, TGDS,
USPL1, DCP1A, GPBP1, H2BC7, HINT1, ALDOA, PRPF40A, SNHG32, C16orf46, OCIAD1, CENPU, PHB2, ABCF3, FUS, HLCS, PROS1, PRPF19, BCS1L, CNOT4, NCEH1, PCNA, ERAP1, FAM168A, UBA2, RBM3,
SLC7A6OS, ELAPOR2, ZNF592, BRPF3, CTH, TYW1B, MOV10, DESI2, SNHG20, CCDC97, KDM4B, SAAL1, H3-3A, SRP19, PFDN2, ATP13A1, RBM25, ARL6IP1, SNAPC5, PPP1R12A, SLC20A1, SPA17, SZT2, TAFAZZIN, SWSAP1,
LPIN2, ZNF627, PANK1, PTGR2, ARHGAP19, HBS1L, TAF9B, CREBRF, UBR2, LOC100289511, POC1A, MANF, PPP2R1B, HNRNPH3, KCTD9, RMRP, SP1, RPL12, RSRC1, SRD5A1, CCDC167, ZNF253, MARS2, RRM1, ATAD2,
C6orf52, KCTD20, MCCC1, COX6B1, ABHD14A, MRPL49, CHORDC1, LAGE3, DNAJB4, CST3, HACD3, CUEDC2, TNNI3, PCNT, ZNF593, GPN3, TAF11, TK1, GCN1, XIST, PHF21A, SLC30A1, AP2A1, PAPSS1, DDI2,
SSBP2, HOXB6, ZNF493, RMDN3, CDC20, MIR3687-1, DEPDC4, TIGD3, PBK, YTHDF2, VCF1, ZNF24, PGLS, TMEM238, LSM12, MED10, SSR1, COA5, ZNF189, CCSER2, HMBS, CHUK, ZNF800, LMNB2, MRPS10,
SLX9, PYGB, LOC440700, CEP95, GLCCI1, BTD, ZNF788P, PPP4R3A, TRMT1L, MIR451B, PTCD3, SIAH1, RIC8A, RPL13, CFAP20, CNOT2, ITFG2, ETNK1, SMS, MKRN3, HNRNPUL2, UCK2, LOC100268168, ZCCHC10, NFKBIL1,
ARB2A, HECTD4, CPSF6, SF1, OXLD1, TSPAN4, DDX1, CDIPT, ENOPH1, DPF2, SIX4, MED25, PSPH, SLC39A1, BRWD3, SREK1IP1, LINC00273, CAB39L, BACH2, PEF1, GYG1, CEP70, PPP1R3D, RPS10, EXOSC4,
IER5L, BTBD7, LIN54, ACBD5, RBM12, SNORD110, MSMO1, APMAP, PI4K2B, FKBP8, RWDD2A, HAUS6, MINDY3, ALG8, LOC100128164, PPP4R1, PARPBP, LRP12, JUNB, MMUT, PRORP, ABHD17B, PSMG4, C9orf43, C1GALT1,
GNPAT, VPS13C, PTGES2, NOA1, FAM131C, PRKRIP1, MLLT11, NAA30, PIGA, PPP2R2A, CCDC50, RAB40C, GABARAP, CCNG2, TBXAS1, MTCH1, KCTD3, JUN, TRIM68, ACTB, FUBP1, MRPS34, CALCOCO2, NSUN3, SCARNA16,
IDH1, PEX14, ZFP36, SLC36A4, ATP5PB, RAC2, SFSWAP, GMPS, PICALM, MIR301B, SYT10, FAM117B, MZT1, NOP56, DUSP18, ZNF425, TM2D2, MICOS10-NBL1, HROB, GNPDA1, SNORD26, NBAS, PPP1R15B, IFIT3, ARFGEF2,
GCLM, FXYD5, ZNF708, CDC27, NR4A3, YOD1, TACO1, NUDT13, POLE2, FOXRED1, BAZ2A, CRY2, CLK4, SEC24B, DOT1L, RBM12B-AS1, PCK2, CDCA2, MND1, CMBL, C1RL-AS1, SHLD1, TOR1AIP1, TADA1, SMARCC1,
LOC100507217, NQO1, SP100, TMCO1, VGF, ENKUR, CCDC66, NDFIP1, ART5, BDP1, LIN9, RBM33, BTF3, SP4, RALBP1, SNORA17B, WAC, NCLN, RBBP5, DNAJC2, FBXL19-AS1, SNHG6, VILL, SELENBP1, RPL7L1,
MTX1, NRDC, ACOX1, DNM1L, NUMA1, HLA-E, SAMD13, SARS2, RAB14, PPID, TSTD2, DPF3, NDUFB6, SARS1, OXNAD1, MMAA, ZFR, ZNF524, MPHOSPH6, FCHO2, SAMD10, ERCC5, ORMDL1, LDB1, YBEY,
MRPL40, DHX38, ARL5B, XRCC4, CHMP1A, VCP, LONP1, IFT122, CEP192, PUS7L, U2SURP, CDC34, PSMD2, P3H1, MMADHC, TNFSF9, ALG5, RPPH1, CHCHD1, IGF2BP3, DMAC2, SLC25A38, TIMM10, AFG2A, FOXP4
